MAF (MAF bZIP transcription factor)
Homo sapiens, ChEA3 tissue library, retina

Content: genes co-expressed with the factor in samples of this tissue

Co-expressed genes (300):
ULK2 ADA2 FOXO1 FOXN3 MT-CO3 GYG2 TSPYL3 GATM KIAA1217 GNAI1 DPY19L3 MTSS1 CES5AP1 GPCPD1 EFHC2 VPS41 PLA2G3 LRCH2 NEO1 SELENOP PABPC5 LYPD6 ZFP3 DTNA CA12
FMR1 CXADR ZNF626 RAPGEFL1 RTL5 HMG20A ZNF627 NELL2 TSPAN6 ZFP90 AC006116.22 RSPH14 TM6SF2 CENPVL1 RP11-141O19.1 BEX4 ZNF711 DAAM1 ZNF606 EIF4E3 RRAGB RAB11A ZNF763 RP11-255H23.2 ACSS3
ZNF397 ZBTB33 EIF3L BDH2 CTPS2 IDI1 AC006116.27 ZNF211 PWWP3B ZIK1 ZNF726 ZNF154 IL33 ZMAT1 ZNF304 ZNF528 KREMEN1 KLHL7 CELF2 AP1S2 BCL2 KAZN CNTN3 ZDHHC11B EFNB2
PRKX PITPNC1 SPG11 ZNF559 RP5-981L23.2 GSTA4 ZFP36L2 ASXL3 SATB1 MAFB ZNF334 STX7 VANGL2 RPL9P8 USP51 LRRC28 SLC7A10 ATOSA ZNF134 IVNS1ABP CGNL1 EIF4EBP2 ACP6 CERS6 MSI2
ZNF649 ZNF582 MAGOH2P SNN HEPH GPR173 FRMD4B DYNLL2 ZNF558 SQLE KIF26B KLHDC10 EDA ADAMTS18 ZNF737 PHF10 MORF4L1 NUDT11 RRN3P1 AC016582.2 GNAQ BPIFB4 RAB33A ZNF92 PIK3C3
SS18L1 ARSD PRODH MED28 ZNF135 ALPK3 ZNF610 LAMA2 ZNF521 DCAF7 PEX2 ZNF785 MAGED4 THEM5 ZNF804A ZNF133 NEXMIF CXCL12 TTLL9 AFDN ARMCX4 EPX PCDH17 CD24 DACH2
TRO ARMCX3 ITIH5 LAMTOR3 CLDND1 AMOT RADX RP13-346H10.2 HMGN2P15 RABL2A UBE2E3 SIX3 RP11-256K7.1 GLDC HSBP1 NARF ZNF776 NYNRIN CCDC8 MAGEE2 GSPT2 ZNF677 CBLN2 TMEM170A KLF3
ZMYND11 KLHL14 WSB1 PCYT1B RAB28P5 CBLB SAT1 ZIC3 FAXDC2 CFDP1 RBP1 MBTD1 CERK TSPYL4 ZNF43 ACADM CACHD1 C21orf91 PJA1 KL MTND6P21 MSL1 PYGO1 RPAIN SMARCE1
MIMS2 ADCYAP1 CDH20 PPP1R14C FBXO7 ZNF223 ZNF22 LRP8 SLITRK5 RAB30 RPS27 SCAI ZNF436 ZNF614 HBP1 PEG3 ZNF671 CARD8 RHOU TSC22D1 CUBN MTCYBP21 PCDH19 DRAM2 RP11-359E7.3
ZNF615 N4BP2L1 SESN3 LRRN1 SALL2 GGA2 NXF4 HDHD2 GALC CXCR4 KRT19 MARF1 GAB1 RP11-266L9.6 ELP2 ADHFE1 MFF CDH11 UNC5D DUSP15 ARMS2 CTC-360J11.4 ZNF160 TMEM184C DLG3
ZSCAN2 BNIP3P9 LYPD6B RAP2A SIAH1 CSRP2 TEKT1 CYYR1 MAP2K4 C14orf132 DCAF12L1 ELMOD2 RP11-684B2.3 REC8 MTMR10 TRIM63 NUS1P2 CAPN3 SLC7A3 ABAT CA14 CALHM4 RCHY1 FRRS1L PDE4B
SH3BP5 ZNF565 STON1 LUC7L3 ARNT2 MAGED4B TM2D3 MT-ND4 NUDT16 NIPSNAP2 NAPSA EPHA4 IREB2 CDO1 YPEL1 FNBP1L RP3-343K2.4 MT-CO1 PATZ1 TIMP3 ZNF181 ZNF542P ZNF415 PMEPA1 ZNF738
